Organism: Gallus gallus
Source: miEAA, KEGG mature

microRNAs (4):
gga-miR-1467-5p, gga-miR-1623, gga-miR-1697, gga-miR-217-5p

microRNA set: Wnt signaling pathway
